carbohydrate derivative binding
Candidozyma auris, Gene Ontology annotations

Binding to a carbohydrate derivative.

Identifier: GO:0097367
Parent terms: is a binding
Child terms with annotated genes: nucleoside binding (5); chitin binding (1); ribonucleotide binding (966); glycolipid binding (1); fructose-6-phosphate binding (1)
Aspect: molecular function
Further genes annotated only to more specific terms: 972
Evidence codes: IEA electronic annotation

Genes annotated directly (3):
- B9J08_002632: enables, IEA
- B9J08_000808: enables, IEA
- B9J08_003211: enables, IEA
